Organism: Homo sapiens
Source: Enrichr library lncHUB lncRNA Co-Expression
Set type: genes whose expression correlates most with the named gene across public RNA-seq samples
Resource: https://amp.pharm.mssm.edu/lnchub/

Genes (100):
- AARSD1 (alanyl-tRNA synthetase domain containing 1)
- ALKBH2 (alkB homolog 2, alpha-ketoglutarate dependent dioxygenase)
- ASCC2 (activating signal cointegrator 1 complex subunit 2)
- AURKAIP1 (aurora kinase A interacting protein 1)
- B3GALT6 (beta-1,3-galactosyltransferase 6)
- BRMS1 (BRMS1 transcriptional repressor and anoikis regulator)
- C11orf98 (chromosome 11 open reading frame 98)
- C1orf35 (chromosome 1 open reading frame 35)
- C1orf56 (chromosome 1 open reading frame 56)
- CCDC12 (coiled-coil domain containing 12)
- CCDC137 (coiled-coil domain containing 137)
- CCS (copper chaperone for superoxide dismutase)
- CDK3 (cyclin dependent kinase 3)
- CEP131 (centrosomal protein 131)
- COMMD4 (COMM domain containing 4)
- DUS1L (dihydrouridine synthase 1 like)
- EDF1 (endothelial differentiation related factor 1)
- EIF2B4 (eukaryotic translation initiation factor 2B subunit delta)
- EME1 (essential meiotic structure-specific endonuclease 1)
- ESS2 (ess-2 spliceosome associated protein)
- FKBPL (FKBP prolyl isomerase like)
- FSCN3 (fascin actin-bundling protein 3)
- GADD45GIP1 (GADD45G interacting protein 1)
- GARIN2 (golgi associated RAB2 interactor family member 2)
- GPATCH3 (G-patch domain containing 3)
- KPTN (kaptin, actin binding protein)
- LBHD1 (LBH domain containing 1)
- LENG1 (leukocyte receptor cluster member 1)
- LRRC45 (leucine rich repeat containing 45)
- LYPLA2 (lysophospholipase 2)
- MORC2 (MORC family CW-type zinc finger 2)
- MRPL27 (mitochondrial ribosomal protein L27)
- MRPL28 (mitochondrial ribosomal protein L28)
- MRPL55 (mitochondrial ribosomal protein L55)
- MRPS21 (mitochondrial ribosomal protein S21)
- MRPS26 (mitochondrial ribosomal protein S26)
- MRTO4 (MRT4 homolog, ribosome maturation factor)
- MTG1 (mitochondrial ribosome associated GTPase 1)
- NAT9 (N-acetyltransferase 9)
- NOC2L (NOC2 like nucleolar associated transcriptional repressor)
- NOL12 (nucleolar protein 12)
- NR2C2AP (nuclear receptor 2C2 associated protein)
- OXLD1 (oxidoreductase like domain containing 1)
- PABPN1 (poly(A) binding protein nuclear 1)
- PAFAH1B3 (platelet activating factor acetylhydrolase 1b catalytic subunit 3)
- PAGR1 (PAXIP1 associated glutamate rich protein 1)
- PAXX (PAXX non-homologous end joining factor)
- PELP1 (proline, glutamate and leucine rich protein 1)
- PES1 (pescadillo ribosomal biogenesis factor 1)
- PFDN2 (prefoldin subunit 2)
- PFDN6 (prefoldin subunit 6)
- PICK1 (protein interacting with PRKCA 1)
- PIH1D1 (PIH1 domain containing 1)
- PMFBP1 (polyamine modulated factor 1 binding protein 1)
- PNKP (polynucleotide kinase 3'-phosphatase)
- POP7 (POP7 ribonuclease P/MRP subunit)
- PPP1R14B (protein phosphatase 1 regulatory inhibitor subunit 14B)
- PRPF31 (pre-mRNA processing factor 31)
- PSMC3IP (PSMC3 interacting protein)
- PSMD4 (proteasome 26S subunit ubiquitin receptor, non-ATPase 4)
- PSMG3 (proteasome assembly chaperone 3)
- PTGES3L-AARSD1 (PTGES3L-AARSD1 readthrough)
- PUS1 (pseudouridine synthase 1)
- PUSL1 (pseudouridine synthase like 1)
- PYM1 (PYM1 exon junction complex associated factor)
- RAD9A (RAD9 checkpoint clamp component A)
- RANGAP1 (Ran GTPase activating protein 1)
- RHBDD3 (rhomboid domain containing 3)
- RNF215 (ring finger protein 215)
- RPP21 (ribonuclease P subunit p21)
- RPS19BP1 (ribosomal protein S19 binding protein 1)
- RRP1 (ribosomal RNA processing 1)
- SART1 (spliceosome associated factor 1, recruiter of U4/U6.U5 tri-snRNP)
- SCNM1 (sodium channel modifier 1)
- SEM1 (SEM1 26S proteasome subunit)
- SETD6 (SET domain containing 6, protein lysine methyltransferase)
- SLIRP (SRA stem-loop interacting RNA binding protein)
- SMUG1 (single-strand-selective monofunctional uracil-DNA glycosylase 1)
- SNRNP35 (small nuclear ribonucleoprotein U11/U12 subunit 35)
- SNRPA (small nuclear ribonucleoprotein polypeptide A)
- SNRPD3 (small nuclear ribonucleoprotein D3 polypeptide)
- SRRD (SRR1 domain containing)
- SSNA1 (SS nuclear autoantigen 1)
- SURF2 (surfeit 2)
- TEDC1 (tubulin epsilon and delta complex 1)
- TEN1-CDK3 (TEN1-CDK3 readthrough (NMD candidate))
- THAP3 (THAP domain containing 3)
- THOC6 (THO complex subunit 6)
- TRMT2A (tRNA methyltransferase 2A)
- TRMU (tRNA mitochondrial 2-thiouridylase)
- TSSC4 (tumor suppressing subtransferable candidate 4)
- UBE2J2 (ubiquitin conjugating enzyme E2 J2)
- UQCC3 (ubiquinol-cytochrome c reductase complex assembly factor 3)
- YPEL1 (yippee like 1)
- ZBTB17 (zinc finger and BTB domain containing 17)
- ZBTB48 (zinc finger and BTB domain containing 48)
- ZMAT5 (zinc finger matrin-type 5)
- ZMYND19 (zinc finger MYND-type containing 19)
- ZNF513 (zinc finger protein 513)
- ZNF692 (zinc finger protein 692)

Gene set: MORC2-AS1
